Organism: Homo sapiens
Source: miEAA, miRWalk GO mature

microRNAs (82):
hsa-let-7a-5p, hsa-let-7b-5p, hsa-let-7c-5p, hsa-let-7e-5p, hsa-let-7f-5p, hsa-miR-1-3p, hsa-miR-100-5p, hsa-miR-103a-3p, hsa-miR-106a-5p, hsa-miR-106b-5p, hsa-miR-10a-5p, hsa-miR-1180-3p, hsa-miR-124-3p, hsa-miR-125a-5p, hsa-miR-125b-5p, hsa-miR-128-3p, hsa-miR-130b-3p, hsa-miR-130b-5p, hsa-miR-135a-5p, hsa-miR-138-5p, hsa-miR-140-3p, hsa-miR-140-5p, hsa-miR-142-3p, hsa-miR-145-5p, hsa-miR-148a-3p,
hsa-miR-149-5p, hsa-miR-155-5p, hsa-miR-15b-5p, hsa-miR-16-5p, hsa-miR-17-5p, hsa-miR-183-5p, hsa-miR-186-5p, hsa-miR-192-5p, hsa-miR-193a-3p, hsa-miR-193b-3p, hsa-miR-195-5p, hsa-miR-199b-5p, hsa-miR-19b-3p, hsa-miR-203a-3p, hsa-miR-204-5p, hsa-miR-205-5p, hsa-miR-20a-5p, hsa-miR-21-5p, hsa-miR-215-5p, hsa-miR-221-3p, hsa-miR-222-3p, hsa-miR-23b-3p, hsa-miR-24-3p, hsa-miR-26a-2-3p, hsa-miR-26a-5p,
hsa-miR-26b-5p, hsa-miR-29a-3p, hsa-miR-30a-5p, hsa-miR-30b-5p, hsa-miR-324-3p, hsa-miR-324-5p, hsa-miR-331-3p, hsa-miR-335-5p, hsa-miR-33a-5p, hsa-miR-342-3p, hsa-miR-346, hsa-miR-34a-5p, hsa-miR-34b-3p, hsa-miR-34c-5p, hsa-miR-365a-3p, hsa-miR-372-3p, hsa-miR-375-3p, hsa-miR-423-3p, hsa-miR-424-5p, hsa-miR-484, hsa-miR-503-5p, hsa-miR-505-5p, hsa-miR-519a-3p, hsa-miR-615-3p, hsa-miR-7-5p,
hsa-miR-744-5p, hsa-miR-877-5p, hsa-miR-92a-3p, hsa-miR-93-3p, hsa-miR-98-5p, hsa-miR-99b-3p, hsa-miR-99b-5p

microRNA set: GO0004715 non membrane spanning protein tyrosine kinase activity
